Organism: Rattus norvegicus
Source: Gene Ontology annotations
Aspect: molecular function
Evidence codes: IEA electronic annotation; ISO sequence orthology

Genes annotated directly (4):
- Setmar (SET and mariner transposase domain methyltransferase): enables, ISO
- Topors (TOP1 binding arginine/serine rich protein, E3 ubiquitin ligase): enables, IEA; ISO
- Srsf1 (serine and arginine rich splicing factor 1): enables, ISO
- Nucleolin (nucleolin multifunctional protein): enables, ISO

GO term: DNA topoisomerase binding
Binding to a DNA topoisomerase.
Identifier: GO:0044547
Parent terms: is a enzyme binding
